Organism: Rattus norvegicus
Source: miEAA, GO Annotations indirect mature

microRNAs (2):
- rno-miR-1-3p
- rno-miR-133a-3p

microRNA set: monoatomic ion transmembrane transport (GO:0034220)
